Organism: Homo sapiens
Source: DSigDB
Evidence: text mining of abstracts

Genes named with it (8):
- SLC6A3 (solute carrier family 6 member 3): PMID 20544810, 22001994, 21694584, 20697890, 23631981, 23631981
- TACR2 (tachykinin receptor 2): PMID 23311775, 21088959, 23619397, 23223310, 23565891
- MAOB (monoamine oxidase B): PMID 23176073, 23645294, 22691758, 24055209, 24055209, 21812497
- DRD3 (dopamine receptor D3): PMID 22227455, 20385162, 23357086, 21557955, 21088959, 21715702
- NONO (non-POU domain containing octamer binding): PMID 22467109, 21062105, 21407160, 24868384, 24868392, 23391874
- PRL (prolactin): PMID 18838500, 22153972, 20705114, 24255811, 22325981
- DDR2 (discoidin domain receptor tyrosine kinase 2): PMID 21029512, 22919308, 23517885, 21255198, 24098546, 21970092
- GNPTAB (N-acetylglucosamine-1-phosphate transferase subunits alpha and beta): PMID 22257895, 22798481, 20120624, 23857310, 20457959, 24434037

Compound: Pramipexole dihydrochloride
